Organism: Homo sapiens
Source: Enrichr library CellMarker Augmented 2021
Set type: marker genes of a cell type
Resource: http://biocc.hrbmu.edu.cn/CellMarker/

Genes (80):
ABCA9, ACKR2, ADCY4, ADH1B, ADIPOQ, ANGPT4, ANKDD1A, AOC4P, ATP1A4, BEST1, C14orf180, C1orf167, C4orf36, C5AR1, C5AR2, CCDC158, CD209, CD300LG, CD36, CFD, CFLAR, CIDEA, CIDEC, CLEC1A, COMP,
CPM, CSN1S1, CTRC, DAPK2, DDX43P1, ELMOD3, FABP4, FCAR, GABPB2, GCM1, GHR, GSDMA, GTF2IRD2, HCAR1, HMGB1P39, IDO2, IGF1, INMT, ITIH5, KCNA7, KCNMB1, KLHL33, LAIR1, LEP, LILRB5,
LRRN4CL, MFAP5, MKNK1, MTND1P10, MTND4P30, MYOC, NOTCH4, PECAM1, PGA3, PKD1L2, PLIN1, PLIN4, PLIN5, PRELP, PRR23C, PTGIR, RBM22P2, SHE, SLC11A1, SLC19A3, SLC19A4P, SLC36A2, STEAP4, SYNE3, TCF23,
TMEM119, TRIM72, USHBP1, VENTX, ZIM3

Gene set: Mesenchymal Stem cell:White Adipose Tissue
